# r8 alar plate

Organism: Mus musculus
Source: Enrichr library Allen Brain Atlas
Set type: genes expressed above or below the brain average in a brain structure
Resource: http://www.brain-map.org/

Up-regulated or higher (301):
KIAA1919 Hmx1 Fam169a Rnf168 Aspg Eaf1 Dnmt3a C11ORF70 Tube1 Cables2 Nod1 Gsc Olr1 Pdlim2 Nr2c2ap Dcaf15 Cdkn2aip Tyms Plcd4 Hal Itgax Slc22a8 Cited1 Spint4 Scn9a
Tigd4 Sema5b Fbln7 TAS2R1 Fam111a Gja3 Acrbp Thg1l Gimap1-gimap5 Sh2d4a Pax7 Pigx Ptpn7 Pigo Tas1r3 Pnkd Ghsr Cep164 Sfmbt2 Pex14 Pax8 Fastkd1 Urb2 Troap Tas2r146-ps1
Dusp28 Mrap2 Slc25a31 Sart1 Cacna2d4 Nrl Tirap Lrriq3 Aanat F2rl2 P2rx3 Slc9d1 Hsd17b7 Gpr108 Spata9 Engase B3galt5 Nr1h2 Lipt2 Adamts3 Aph1a Tsen54 Ing1 Ankrd16 Jakmip2
Slc4a8 Gja8 Slco1c1 Srprb Trpm2 Mat1a Krt81 Gas2 Eif4b Gpx5 Itgb1bp2 Fstl1 Mdga2 Fzd4 Klhl24 Glud1 Hars1 Catsper2 Galnt12 ZNF559-ZNF177 Lysmd1 Cdkl4 Sdr16c5 Cdx2 SERPINA3
Or51s1 Aass Angptl6 Tpmt Asb6 Kazald1 Cln8 Timm17a Pkd1l3 Gpr157 Cyp26b1 Ublcp1 Ubxn7 Sh3tc1 Alms1 Il21r Adam7 Wfikkn1 Asb2 Gpr63 Mab21l2 Fnta Adam32 Dcun1d4 Cblif
Wdr81 Rassf4 Itpr2 Vil1 CST9L Arpc1b Hoxc6 Angptl2 Glb1l Rbms1 Ikzf1 Folr1 Tbx20 Tsc22d4 Polm C5ORF28 Crlf2 Zfp654 Zfp511 Ptgfr Chrnb1 Adamts5 Chpf Pam16 Cdh3
Nat9 Dipk1a Myc Il12rb1 Kcnj1 Phox2b Il17d Mc4r Mrpl10 Slc11a2 Arsi Ak8 Pnpla6 Wnt10b Zkscan2 Vars2 Gmnn Bcl7b Or13g1 Msgn1 Lpcat2 Mcc Qtrt2 Nfatc2ip Rab38
Tcirg1 Ccdc82 Rarres1 Zc3h12c Mpp1 Rgs10 C8ORF59 Rgsl1 Eif4enif1 Gne Slc15a5 Tyw2 Ccdc68 Zfp24 Hoxb2 Wnt2b Fbxo5 Tacr2 Pik3cg Pigz ZNF519 Higd1a Slc35h1 Pla2g12a Entpd3
Cyp2r1 Lyzl6 Zup1 Cavin1 Lipe Ddt Fbxo24 Tnni1 Tmprss5 Gp2 Lrriq4 Setbp1 Pold3 Hibch Capn1 Pphln1 Bhmt2 Pus7 Hjurp Rnaseh2a Spata22 Lsp1 Rab32 Apoa5 Elmod2
Eci2 Adam9 Evi2a Ing5 Gadd45gip1 Gfus Golt1a Gen1 Hoxb6 Stk4 C9ORF89 Ints2 Osbpl1a Evpl Siglece Glra4 Cmc1 Ccl1 Mmrn2 Slc6a16 Dynlt2b Unc93a Atmin Septin14 Plekhn1
Hoxa2 Ido1 Sall3 Hoxc4 2510039O18Rik Col14a1 Creb3l1 Hoxb5 Txlng Pcdhb2 Nfe2l2 Ptprm Mbnl1 Pth1r Kcnj13 Gxylt1 Sycp3 ZNF444 Ghrh Nkrf Xkr9 Slc40a1 Ikzf4 Scaper Prox2
Abca7 Nherf2 Myo1a Xpnpep2 Rilp Siah3 Dok4 Asb12 Nccrp1 Golt1b Samd3 C9ORF173 Atic Sit1 Mpz ZNF764 Tlr5 Chrng C11ORF73 Tc2n Cpvl Kcna7 Tcaf2 C5ORF47 Kat2b
Klf1

Down-regulated or lower (300):
1700024G13Rik, Adipoq, Adnp2, Agbl5, Ahsa1, Alas1, Aldh3a2, Anapc16, Apba3, Api5, Apip, Apold1, Aqp3, Arcn1, Arfgap3, Arid1b, Arid3b, Armc5, Atad1, Atg13, Atp11b, Atp6v0d1, Atpsckmt, Aup1, Bbs4,
Bbs9, Bcap29, Blk, Brox, C11ORF30, C12ORF10, C17ORF85, C19ORF45, C1qc, C2ORF72, C6ORF62, C7ORF43, Cabp5, Cbx7, Ccnj, Cdc42ep2, Cdh11, Cdk17, Cfb, Chd3, Cilk1, Clps, Cnot6l, Cnpy4, Cntrob,
Cog2, Commd3, Comt, Cort, Cpa3, Cpne7, Cpsf7, Cpxm2, Csnk1e, Cybb, Cyc1, Cyp11a1, Cyyr1, Dab1, Dapk1, Dcaf12, Dcaf7, Ddb2, Deaf1, Derl1, Dgkg, Dhx30, Dhx8, Dnajc4, Dolpp1,
Dscam, Dync1li1, Dynlrb2, Ect2, Eef1b2, Eef1g, Efcab5, Egfl7, Eif2s1, Elfn2, Elmo2, Enox1, Erp44, Esco1, Evc, Exosc10, Exosc7, Fam110a, Fam20b, Fbxo25, Fbxw11, Fcgr2b, Fermt1, Fermt2, Ferry3,
Fkbp1a, Flad1, Flcn, Fmo1, Fos, Fxr2, Gabra1, Gamt, Gapvd1, Gast, Galt, Gjb4, Gps1, Gramd1a, Grip1, Grm1, Gtf2a1, Hcfc2, Hdac7, Herc1, Hook1, Hpcal4, Hsd17b10, Ift38, Ilk,
Itm2b, Kansl1, Katnal1, Kbtbd4, Kdm5b, KIAA1324, Kmt5b, Kri1, Lancl3, Lect2, Lin37, Llgl2, Lrrc8d, Lrrn3, Macroh2a1, Madd, Man1a2, Mast3, Matn4, Mbd6, Mcfd2, Mcrip1, Mdfi, Med29, Mettl8,
Mical2, Mid1, Mis12, Mn1, Mprip, Mrps16, Msl1, Mtif2, Mtmr4, Mttp, Nck2, Ncoa3, Nectin2, Nedd4l, Nedd8, Nell2, Nlgn3, Nlk, Nme7, Nono, Npepps, Nr2f1, Nsf, Nucks1, Nudc,
Oaf, Osgep, P4ha1, Pa2g4, Pank1, Parp8, Pcbp4, Pcdh1, Pdcd1, Pdx1, Pdzd4, Pecr, Pex3, Pigyl, Pkm, Plin5, Pnma2, Pomgnt1, Ppp1r11, Pprc1, Prokr1, Prr12, Prr14, Psmd3, Psmg3,
Pten, Ptges2, Ptprn2, Rab24, Rab6a, Rac1, Rbbp7, Rfwd3, Rgs8, Rhbdl1, Rhobtb2, Rictor, Rin1, Rnasek, Rnf180, Rpl11, Rps21, Rps3, Rsbn1, Rtl6, Sap30bp, Sar1a, Sdccag8, Sdhc, Selenok,
Selenow, Senp2, Senp3, Senp6, Sergef, SERPINA1, Setd4, Setx, Shmt1, Slc16a13, Slc25a42, Slc38a10, Slc39a10, Sltm, Smpd4, Snai1, Snrnp70, Snx15, Sox18, Spats2, Spats2l, Spcs1, Spink1, Srpx2, Ssr3,
St3gal4, St6gal1, St6gal2, Stat6, Stk16, Stx5a, Sulf2, Sys1, Tagap, Tbc1d13, Tdrkh, Tef, Tm4sf5, Tmbim6, Tmed7, Tmeff2, Tmem119, Tmem82, Tollip, Tom1, Tpd52, Trafd1, Trappc9, Trit1, Trpt1,
Tspyl1, Tubgcp5, Tusc3, Ube2a, Ube2h, Ube2k, Ube2t, Uggt2, Unc79, Upb1, Usp4, Vmac, Vps37d, Vps52, Vti1b, Wdr26, Wdr48, Wdr5, Yipf5, Zbtb2, Zbtb8b, Zcchc9, Zfp207, Zfp280d, ZNF644
